GO term: carbohydrate transmembrane transport
Species: Escherichia coli K-12
Database: Gene Ontology annotations
Description: The process in which a carbohydrate is transported across a membrane.
Identifier: GO:0034219
Synonyms: carbohydrate membrane transport; transmembrane carbohydrate transport
Parent terms: is a carbohydrate transport; is a transmembrane transport
Child terms with annotated genes: L-idonate transmembrane transport (1); tartrate transmembrane transport (1); monosaccharide transmembrane transport (48); hexuronide transmembrane transport (1); glycerol transmembrane transport (2); sorbitol transmembrane transport (7); galactitol transmembrane transport (3); mannitol transmembrane transport (2); gluconate transmembrane transport (8); D-galactonate transmembrane transport (2); carbohydrate import across plasma membrane (60); maltose transmembrane transport (4)
Aspect: biological process
Evidence codes: IDA direct assay; IEA electronic annotation; IMP mutant phenotype; ISS sequence or structural similarity; NAS non-traceable author statement; RCA reviewed computational analysis

Genes annotated directly (10):
- setA (sugar exporter SetA): acts upstream of or within, IDA PMID:10438463
- setC (putative exporter SetC): acts upstream of or within, RCA PMID:10209755
- murP (N-acetylmuramic acid-specific PTS enzyme IICB component/anhydro-N-acetylmuramic acid transporter): acts upstream of or within, IMP PMID:15060041
- bglH (cryptic carbohydrate-specific outer membrane porin): acts upstream of or within, IDA PMID:10027967 | involved in, IEA
- yiaM (2,3-diketo-L-gulonate:Na(+) symporter - membrane subunit): acts upstream of or within, IDA PMID:16385129 | involved in, NAS PMID:16385129
- yiaO (2,3-diketo-L-gulonate:Na(+) symporter - periplasmic binding protein): involved in, NAS PMID:16385129
- yiaN (2,3-diketo-L-gulonate:Na(+) symporter - membrane subunit): acts upstream of or within, IDA PMID:16385129 | involved in, NAS PMID:16385129
- ompN (outer membrane porin N): acts upstream of or within, IDA PMID:9642192
- ompG (outer membrane porin G): acts upstream of or within, IDA PMID:2473977; IDA PMID:9721282
- setB (sugar exporter SetB): acts upstream of or within, IMP PMID:10438463; ISS PMID:10209755

Genes annotated directly: involved in, IEA (5):
lacY lamB malE melB ydeA

Complexes and other annotated entities (1):
- YiaMNO tripartite ATP-independent periplasmic transporter complex: involved in, NAS PMID:16385129

Further genes annotated to more specific terms (96):
agaB, agaC, agaD, agaS, agaV, alsA, alsB, alsC, araE, araF, araG, araH, ascF, bglF, chbA, chbB, chbC, cmtA, cmtB, crr, dgoT, dhaM, dsdX, exuT, fruA,
fruB, frvA, frvB, frwB, frwC, frwD, fryA, fryB, fryC, fucP, galP, gatA, gatB, gatZ, glpF, glpT, glvB, glvC, gntP, gntT, gntU, idnT, kbaZ, kdgT, malF,
malG, malK, malX, manX, manY, manZ, mglA, mglB, mglC, mngA, mtlA, nagE, npr, ompL, ptsA, ptsG, ptsH, ptsI, ptsN, ptsP, rbsA, rbsB, rbsC, rhaT, sgcA,
sgcB, sgcC, srlA, srlB, srlE, treB, ttdT, ulaA, ulaB, ulaC, xylE, xylF, xylG, xylH, yadI, ygbN, yjfF, yjhF, ytfQ, ytfR, ytfT
